Gene set: regulation of plasma membrane organization
Species: Homo sapiens
Database: Harmonizome dataset GO Biological Process Annotations 2015
Description: Any process that modulates the frequency, rate or extent of plasma membrane organization. (Gene Ontology, GO_1903729)
Link: http://amigo.geneontology.org/amigo/term/GO:1903729
Set type: biological process

Genes (61):
ACSL3, AKT1, AP2M1, APPL1, AR, ARF6, ARHGEF16, BCL2L1, CIB1, CLIP3, CLTC, CNST, CSK, DAB2, DLG1, DNM2, DPP10, EPHA2, GOPC, GPER1, ITGA3, ITGB1, KIF5B, LDLRAP1, LRRC15,
LYPLA1, LYPLAL1, LZTFL1, NKD2, NOX1, NUMB, PDPK1, PID1, PIK3R1, PKDCC, PPFIA1, PPP2R5A, PRKCD, PRKCI, RACK1, RAMP3, RANGRF, RER1, RHOG, RHOQ, S100A9, SORBS1, STX3, STX4, STX7,
STX8, TGFB2, TMBIM1, TMEM59, TREM2, VAMP4, VAMP8, VPS4A, VTI1B, WASL, WNK3
